# T cell, Bone marrow

Organism: Homo sapiens
Source: CellMarker 2.0
Tissue: Bone marrow
Condition: normal

Marker genes (19):
- BCL11B (BCL11 transcription factor B): experiment (PMID 32470390)
- CCR7 (C-C motif chemokine receptor 7): review (PMID 31558714)
- CD2 (CD2 molecule): experiment (PMID 30279229, 32470390)
- CD247 (CD247 molecule): reported as CD3Z; experiment (PMID 30279229)
- CD27 (CD27 molecule): experiment (PMID 32470390)
- CD28 (CD28 molecule): experiment (PMID 32470390)
- CD3: experiment (PMID 32814027, 33242413); review (PMID 32485263)
- CD3D (CD3 delta subunit of T-cell receptor complex): experiment (PMID 30279229, 32470390, 34707603)
- CD3G (CD3 gamma subunit of T-cell receptor complex): experiment (PMID 30279229, 32470390, 34707603)
- CD8A (CD8 subunit alpha): experiment (PMID 30279229)
- GZMA (granzyme A): experiment (PMID 30279229)
- GZMK (granzyme K): experiment (PMID 30279229)
- GZMM (granzyme M): experiment (PMID 30279229)
- IL7R (interleukin 7 receptor): reported as CD127; experiment (PMID 32814027)
- LAT (linker for activation of T cells): experiment (PMID 32470390)
- LCK (LCK proto-oncogene, Src family tyrosine kinase): experiment (PMID 34707603)
- TRA (T cell receptor alpha locus): reported as TCRA; experiment (PMID 30279229)
- TRAC (T cell receptor alpha constant): experiment (PMID 34707603)
- TRBC2 (T cell receptor beta constant 2): experiment (PMID 34707603)

Cell Ontology: CL:0000084
Papers: Gene Expression Profiling Reveals Aberrant T-cell Marker Expression on Tumor Cells of Waldenstr m's Macroglobulinemia. Clinical cancer research : an official journal of the American Association for 2019 (PMID 30279229) | Functional interpretation of single cell similarity maps. Nature communications 2019 (PMID 31558714) | Extensive Remodeling of the Immune Microenvironment in B-cell Acute Lymphoblastic Leukemia. Cancer cell 2020 (PMID 32470390) | CD4 + and CD8 + cytotoxic T lymphocytes may induce mesenchymal cell apoptosis in IgG 8-related disease. The Journal of allergy and clinical immunology 2020 (PMID 32485263) | Coexpression of CD71 and CD117 Identifies an Early Unipotent Neutrophil Progenitor Population in Human Bone Marrow. Immunity 2020 (PMID 32814027) | The Transition from Quiescent to Activated States in Human Hematopoietic Stem Cells Is Governed by Dynamic 3D Genome Reorganization. Cell stem cell 2020 (PMID 33242413) | p38 MAP Kinase Signaling in Microglia Plays a Sex-Specific Protective Role in CNS Autoimmunity and Regulates Microglial Transcriptional States. Frontiers in immunology 2021 (PMID 34707603)
